Pseudomonas deceptionensis: curated Gene Ontology annotations
Source: UniProt-GOA
Evidence codes: EXP inferred from experiment; ISS sequence or structural similarity

methionine gamma-lyase activity (molecular function, GO:0018826)
- megL (L-methionine gamma-lyase): enables, ISS

membrane (cellular component, GO:0016020)
- mddA (Methanethiol S-methyltransferase): located in, EXP PMID:25807229
